GO term: phosphatidylinositol 3-kinase complex, class III, type II
Species: Rattus norvegicus
Database: Gene Ontology annotations
Description: A class III phosphatidylinositol 3-kinase complex that is involved in vacuolar protein sorting (VPS) via endosomes. In budding yeast, this complex consists of Vps30p, Vps34p, Vps38 and Vps15p.
Identifier: GO:0034272
Parent terms: is a phosphatidylinositol 3-kinase complex, class III
Aspect: cellular component
Evidence codes: IBA biological aspect of ancestor

Genes annotated directly: part of, IBA (5):
- Pik3r4 (phosphoinositide-3-kinase, regulatory subunit 4)
- Becn1 (beclin 1)
- Pik3c3 (phosphatidylinositol 3-kinase, catalytic subunit type 3)
- Becn2 (beclin 2)
- Uvrag (UV radiation resistance associated)
